Cortical amygdalar area, posterior part, lateral zone, layer 1
Mus musculus, Enrichr library Allen Brain Atlas

Set type: genes expressed above or below the brain average in a brain structure
Resource: http://www.brain-map.org/

Up-regulated or higher (301):
Tm4sf4, Erlin1, Lvrn, Grk1, Slurp1, Ypel1, Otulinl, Lat, Dlg5, Gnat3, Foxo1, Chpt1, Ndufaf3, Lrrc42, Crisp2, Rnf144b, Tns2, C1ORF74, Rtn4rl1, Il2rg, Morn2, Hltf, Padi6, Fiz1, Trim24,
Trim11, Osgep, Adcy6, Slc44a4, Eddm3b, Eml6, Sf3b3, St14, Ralgps2, Vil1, En2, Plxnc1, Il24, Acvr2a, Angel2, KIAA0020, Zswim3, Zbtb8a, Hmgcl, KIAA1598, Olfml3, Sstr5, Kremen2, Eif5a, Ftcd,
Nt5dc2, Cdhr5, Smpd4, Map4k1, Tmem213, C11ORF49, Smoc1, Mov10, S100a5, Rhbdf2, Cldn19, Fbxo16, Bcs1l, Neurl1a, Nle1, Sele, Adamts18, Rassf1, Wwp2, Med30, Mmp14, Timm17b, Nipbl, Scgb3a2, C19ORF25,
Rps13, Rfc5, Trip13, Sox18, Kng1, Gbp4, Glra3, C1ORF177, Nkain2, Gnat2, Erich1, Best2, Krt1, Lenep, Lat2, Zfp518b, Mmp3, Rnpepl1, Bnip2, Nmt2, Wnt1, Zfp263, Slc25a43, Nudt6, Col6a6,
Spz1, Entr1, Vdr, Cdhr1, Marveld3, Pax9, Lrat, Ctrl, Slc67a1, Apln, HIST1H2BI, Crtc2, Unc119, Gcc2, Capn9, Cyp2e1, Klk4, Axl, Msx2, Ccn5, Gprc6a, Pus10, Ripor3, Slc44a3, Mtfp1,
Plpp4, Fyco1, Cpa1, Mpo, Cd74, Glce, Plac1, Ppox, Mfsd6l, Cep72, Prr15l, Cav1, Clca1, Cldn10, Prkab1, Plekhf2, Tpd52l1, Nudt16l1, Igf2bp1, Map3k15, Nup43, Snx22, Slc25a35, Gins4, Slc52a2,
Mpzl3, Wdr55, Nars2, Mrps18c, Dlx2, Erf, Spint1, Sec14l3, Hsd3b1, E2f2, Tnfaip3, Fndc7, Uhrf1, Atm, Rcc1l, Fzd3, Abca8b, Pdzrn3, Ciao3, Cenpm, Shmt2, Elmo3, Poglut2, Ccnb1, Pias3,
Ttc24, Trib3, Fcgr2b, Lmo7, Fastkd5, Paqr3, Lefty1, Kif11, Nlrx1, Abhd16b, Plk5, Wnt9a, Spaca1, Hinfp, R3hdm1, Ahsg, Ergic1, Gdf9, Trmt5, Nol11, Cd96, B3gat2, Itprid1, Btn1a1, Bik,
Myo5b, Sfrp1, Cnga2, Npbwr1, Fcsk, Ggt1, Abcc6, Rab27a, Saa1, Epha6, Filip1, Plxdc1, Naga, Tssk2, Selenok, Cdk19, Pxn, Unc119b, Mcoln2, Pak3, Fxyd3, Smpdl3b, Pbld1, Irx1, Xkr8,
Zfp467, Proc, Sdcbp2, Xrcc6, Rrp7a, Ttc4, Melk, Mageb16, Zbtb35, Myh3, D2hgdh, Dapk2, Abcg2, C16ORF93, Mpg, Kcne2, Rtl3, Septin6, Armc7, Slco2b1, Rxrg, Dmbt1, Crp, Pde6a, Themis, Unc5d,
Cmpk1, Ppm1j, Ccny, Ptger4, Plekhf1, Abca12, Asf1b, COMMD3-BMI1, C17ORF50, Pex3, Crispld1, APOBEC3B, Sectm1b, Clec11a, Tcf23, Chchd6, Klk12, Crtap, Omd, Lif, Myo7a, Alkbh2, Rin1, Marcksl1, Mtmr10,
Itgb8, Rrad, Ift122, Slitrk5, Plcz1, Grhl1, Rprm, Otol1, Il1rapl1, C4ORF17, Peli2, Slc15a1, Trim28, Rnh1, Tmem129, Vma22, Tmem17, Fance, Pou1f1, Gsto2, Nrtn, Slc25a22, Aldh18a1, Amigo3, Rbks

Down-regulated or lower (300):
Psmd7, Pfdn5, Pnn, Ppfia1, Nup98, Tspan17, Chchd10, Tspan3, Mppe1, Tubb2b, Zdhhc9, Opa1, Clasp2, Serinc3, Actg2, CTSV, Col4a3, Gtf2ird1, Kbtbd11, Tpst2, Cadps, Ndrg1, Drg1, Tuba1b, Antkmt, Dlx3,
Cyb561d1, TUBA3E, Chchd3, Atp1b3, Optc, Fnbp1, Rrm1, Arfip2, Acot13, Tulp3, Rnf112, Bmf, Chchd2, Tnrc6a, H2bc4, Slc27a4, Pi4k2a, Drc4, Bpgm, Cox7b, Actr1a, Fbxw5, Dnajb8, Csf1, Cap1,
Stard5, Ubn2, P3h4, Gpm6a, Ghitm, Neu3, Cops3, Eif3e, Arhgap21, Klhdc8a, Rps6ka4, Ms4a8a, Tm7sf3, Zmynd19, Tchp, Cyp1a1, Noc2l, Dnm1, C20ORF27, Arhgef10l, Hmmr, Ptgfrn, Rufy2, Spop, Eif4a2,
Scaf11, Bbc3, Hsp90ab1, Ddrgk1, Bsdc1, Kiss1r, Fbxo3, Pdia6, Plekhg3, Ppp2r3a, Fbxo22, Stk25, Hsp90b1, Col11a2, Acsl3, Sec61b, Snx14, Sod1, Slc35b1, Tom1l2, Gcn1, Immt, Mns1, Sik3, Dync1h1,
Anxa5, Dpysl2, Itpk1, Ppp1r14a, Ncam1, Trap1, Cd248, Zfp385a, Actb, Sqstm1, Adck5, Hpf1, Acsl6, Tuba1a, Vezf1, Gprc5b, Trip4, Med12l, Faf2, Pcdhb15, Sdcbp, Heatr5b, Flywch2, Dcdc2a, Eeig1,
Pcdh10, Ivd, Tut1, Nudcd1, Ppard, Cdc50a, Tmt1a, Dok1, Nr1i2, Septin4, Rpl15, Mapkapk5, C9orf72, Alms1, Cops5, Urgcp, Atp5f1a, Gpank1, KIAA1244, KIAA1279, Acsf3, Pcgf2, Psat1, Slc35a5, Oat,
Ugt8a, Lrrc10, Gpr37l1, Lyrm4, Prkcb, Mlph, Cdh5, C15ORF39, E2f1, Pnpla6, Cldn11, Nsg1, Tlcd3b, Cpeb2, Mocs2, Sf3b2, Pramel13, Fto, Iws1, Fastk, Senp8, Map3k9, Gart, Sirt2, Dennd4b,
Sparcl1, Idh3g, Esam, Cldn5, Fam114a2, Rbm15b, Timm13, Gnas, Mast2, Rusc1, Kif13a, Mrps15, Eno2, Rpl7a, Klhl9, Idh3b, Snrpd2, Rrp1b, Suclg1, Vapb, Ik, Hspa4, Ushbp1, Fau, Uckl1,
Cd1d1, Npc1, 6430548M08Rik, Dmap1, Men1, Klc1, Nfasc, Phlpp1, Nde1, Arrdc3, Tpi1, Ccdc6, CYP2F1, Aldh2, Kars1, Lmo4, Emb, Fsd1, Lpar1, Habp4, Tmtc4, Arfgef2, Dcaf8, Dnajc11, Zranb1,
Wnk1, Ctsb, Cst3, Cycs, Top1, Cpsf2, ZNF773, Scarb2, Mdh2, C1galt1c1, Dyrk1b, Unc5b, Rabac1, Map3k4, Col1a2, Lnpep, Adprh, Daam1, Gdpd3, Sart1, Nudt18, Fn1, Hspa8, Pafah1b1, Hjv,
Fhip2a, Cct6a, Slc28a3, Gcc1, Ckap5, Trim59, Kif5a, Stip1, Mknk1, Lpin1, Plp1, Ciz1, Fez1, Hif1a, Syt3, Thy1, KIAA0930, Clic4, Clta, Tpt1, Capn5, Cenpf, Rpsa, Rgs5, Ddr1,
Aldoa, Rad21, Copa, Hspe1, Cntnap2, Asl, Taldo1, Ralgds, Zfyve1, Rp9, Gpx4, Hadhb, Cib2, Serpina11, Rbm5, RPS4Y1, ISY1-RAB43, Reps2, Nmral1, Sod3, Opalin, Nfatc3, Wscd1, Fgf1
